ZNF551 (zinc finger protein 551)
Homo sapiens, ChEA3 tissue library, circulatory

Content: genes co-expressed with the factor in samples of this tissue

Co-expressed genes (300):
RAB3IP, MUC20, RP5-1063M23.3, ZNF154, ZNF529, TEX9, ACOT11, ZNF814, CCDC30, ZNF549, CECR7, OLA1P3, RP11-453N18.1, C4BPB, FGF13, CTD-2554C21.2, SHPRH, RP11-9J18.1, TSEN2, IGFL4, RRAGD, CCDC125, RGMA, FAM135A, ANKLE1,
CAPS2, STK33, AC024560.3, ZNF480, ZNF37A, CFL1P1, PRDM5, HIPK3, FAM47E, DYNAP, ARHGAP5, PCDHA4, AP3B2, RP1-37M3.8, AL023806.1, CTD-2311M21.2, ADGB, ZNF562, DPY19L2P2, RP11-455G16.1, CCDC83, TPH2, NXNL2, GALR1, ZNF91,
DYRK1A, CDKL5, CYB5R4, TIGD1, CYB5R5, APOL4, SPATA6L, ZNF670-ZNF695, PPM1L, XRCC2, UNC80, RDH16, TAS2R64P, ZNF587B, KATNAL2, ADH4, TAS2R30, ATAD2B, ZNF445, RASEF, HTRA4, EFCAB13, AC008072.1, RP11-646I6.3, LRRTM2,
RP11-226E21.4, VNN3P, GARNL3, L2HGDH, PDE4DIP, TTC34, ZNF347, TAC4, ERVW-1, LINC02898, CFLAR, SMG1, ZNF708, PDE12, ZNF141, IYD, MYSM1, AKR1B15, UBR3, HELB, MTO1, HAPSTR1, LHFPL5, LECT2, MAGI2,
CD180, ATP10B, ZNF431, ZNF44, CCSER1, CHP2, STARD9, MYOM3, GOLGA2P5, ACSBG1, INSYN2A, C8orf34, ZNF808, SULT1C2, TMC2, TTN, ZNF782, MPPED2, ZNF506, NHLRC2, EPPIN, GLB1L3, DDHD1, ZDHHC15, MTRFR,
KCNB1, KCNV1, TIMM23B, NUFIP2, RP11-484L7.2, ACSM2A, ZNF780A, ZNF586, CFAP69, AACSP1, STK3, KLRD1, TMEM229B, VPS13D, PRSS48, DGKH, ASB4, GADL1, MAPKAPK5, SMG1P3, ACSM6, GRIA1, CARINH, AGO3, ZNF800,
MKLN1, TRAPPC3L, RAB21, B4GALNT2, ASH1L, ZNF283, ADCY2, NAA25, RP11-317F20.2, RP11-308D16.2, ZNF791, USP45, SOX6, LCLAT1, TLL2, EFCAB5, ARID2, ELF2, SMAD2, ADGRB3, DELEC1, RP11-1060J15.3, OPHN1, ODF2L, ZNF471,
SERPINA10, FAR2P2, ARMC8, MLYCD, ZC3H11D, ZNF233, POU5F2, CRLF3, GTF2IP7, HLA-L, DST, UBN2, RGS6, SNX18P3, UTS2B, FBXO24, CLN5, NUDT16L2P, PPM1A, KIAA2012, NOPCHAP1, CERS6, RP11-183E9.2, PATE4, SPDYE5,
INPP4B, PTGR2, RPAP2, SLMAP, TRMT9B, MCF2L, INTS6, ADAM32, CYP46A1, SCLT1, OMG, SETMAR, BMS1P1, ZNF264, SEMA6A, C2CD3, CCDC122, GPR22, KCNJ13, KANSL1L, ZNF546, GPR155, ZNF106, GPATCH2L, CCDC148,
PCNX4, ASPA, RICTOR, OTULIN, SULT1C5P, ZNF611, KLF8, NF1, DLG2, PDE7A, AKAP13, CACNA1C, CLOCK, TDRD3, SZT2, ST8SIA5, LPP, KMT2C, PROX1, SHC4, RP11-203I2.2, RBM12B, TECRL, PTBP2, SCART1,
DPH6, PAXIP1, NDUFS1, AGO2, CCDC160, RGSL1, VPS26BP1, CMYA5, RP11-701H24.9, SRD5A1, INO80D, NEK4, COA1, PDE6A, AC004076.7, GAS7, ARHGAP26, UNC45B, ATXN7, ZNF774, POC1B, MBD5, LRCH3, TVP23CP1, SCGB2B2,
SPDYE16, STRN, CLEC4E, WHAMMP2, ZNF638, EFCAB6, PLEKHA5, DNM3, AP002962.1, EYS, RP11-124L9.2, ZNF667, WTIP, POLR2J3, FSD1L, ACSS3, KIAA0825, RP11-358D17.1, COBL, METTL8, DNHD1, FILIP1, BRAF, GK5, LASP1NB
